GO term: membrane insertase activity
Species: Xenopus tropicalis
Database: Gene Ontology annotations
Description: Binds transmembrane domain-containing proteins and mediates their integration into a membrane.
Identifier: GO:0032977
Parent terms: is a protein carrier activity
Aspect: molecular function
Evidence codes: IBA biological aspect of ancestor; IEA electronic annotation; ISS sequence or structural similarity

Genes annotated directly (3):
- oxa1l (oxidase (cytochrome c) assembly 1-like): enables, IEA; IBA
- emc2 (ER membrane protein complex subunit 2): contributes to, ISS; IBA
- cox18 (cytochrome c oxidase assembly factor COX18): enables, IEA; IBA

Genes annotated directly: contributes to, ISS (5):
- emc10 (ER membrane protein complex subunit 10)
- emc4 (ER membrane protein complex subunit 4)
- emc6 (ER membrane protein complex subunit 6)
- emc7 (ER membrane protein complex subunit 7)
- mmgt1 (membrane magnesium transporter 1)

Genes annotated directly: contributes to, IBA (4):
emc3, emc8, emc9, tmem111
